Set: Bepridil
Species: Homo sapiens
Database: Harmonizome dataset DrugBank Drug Targets
Link: http://www.drugbank.ca/drugs/DB01244
Set type: drug
Association: protein-drug associations by manual literature curation
Measurement: association by literature curation

Genes (9):
KCNQ1, CACNA1H, PDE1B, CACNA1A, ATP1A1, PDE1A, TNNC1, CACNA2D2, CALM1
